microRNA set: glycoprotein-N-acetylgalactosamine 3-beta-galactosyltransferase activity (GO:0016263)
Species: Homo sapiens
Database: miEAA, GO Annotations indirect mature

microRNAs (68):
hsa-let-7a-5p, hsa-let-7b-5p, hsa-miR-10a-5p, hsa-miR-10b-5p, hsa-miR-1227-3p, hsa-miR-130b-5p, hsa-miR-148b-3p, hsa-miR-1827, hsa-miR-1910-3p, hsa-miR-196a-3p, hsa-miR-216b-5p, hsa-miR-2467-3p, hsa-miR-25-3p, hsa-miR-26b-5p, hsa-miR-3065-5p, hsa-miR-3190-5p, hsa-miR-32-5p, hsa-miR-339-5p, hsa-miR-3612, hsa-miR-3622a-3p, hsa-miR-3622b-3p, hsa-miR-363-3p, hsa-miR-367-3p, hsa-miR-3675-3p, hsa-miR-375-3p,
hsa-miR-377-5p, hsa-miR-3926, hsa-miR-4257, hsa-miR-4325, hsa-miR-4421, hsa-miR-4433a-3p, hsa-miR-4445-3p, hsa-miR-4470, hsa-miR-4537, hsa-miR-455-3p, hsa-miR-4684-5p, hsa-miR-4695-5p, hsa-miR-4742-5p, hsa-miR-4753-3p, hsa-miR-4768-3p, hsa-miR-4786-5p, hsa-miR-510-3p, hsa-miR-5186, hsa-miR-544b, hsa-miR-548al, hsa-miR-548as-3p, hsa-miR-548s, hsa-miR-550b-2-5p, hsa-miR-5699-3p, hsa-miR-6086,
hsa-miR-627-3p, hsa-miR-6499-3p, hsa-miR-650, hsa-miR-6511a-5p, hsa-miR-6516-5p, hsa-miR-653-5p, hsa-miR-665, hsa-miR-6732-3p, hsa-miR-6765-3p, hsa-miR-6771-3p, hsa-miR-6849-3p, hsa-miR-7162-3p, hsa-miR-7703, hsa-miR-8063, hsa-miR-92a-3p, hsa-miR-92b-3p, hsa-miR-942-3p, hsa-miR-98-5p
